GOBP_REGULATION_OF_MITOTIC_SPINDLE_ASSEMBLY
Mus musculus, MSigDB 2026.2.Mm, GO biological process

regulation of mitotic spindle assembly

Exact source: GO:1901673

Members (22):
- Chmp1b (charged multivesicular body protein 1B)
- Chmp5 (charged multivesicular body protein 5)
- Chmp2a (charged multivesicular body protein 2A)
- Hspa1b (heat shock protein family A (Hsp70) member 1B)
- Ccsap (centriole, cilia and spindle associated protein)
- Vps4b (vacuolar protein sorting 4B)
- Chmp6 (charged multivesicular body protein 6)
- Rcc1 (regulator of chromosome condensation 1)
- Tpr (translocated promoter region, nuclear basket protein)
- Chmp3 (charged multivesicular body protein 3)
- Hspa1a (heat shock protein family A (Hsp70) member 1A)
- Ripor2 (RHO family interacting cell polarization regulator 2)
- Chmp2b (charged multivesicular body protein 2B)
- Nat9 (N-acetyltransferase 9 (GCN5-related, putative))
- Chmp4c (charged multivesicular body protein 4C)
- Hnrnpu (heterogeneous nuclear ribonucleoprotein U)
- Cep97 (centrosomal protein 97)
- Plk1 (polo like kinase 1)
- Eml3 (echinoderm microtubule associated protein like 3)
- Drg1 (developmentally regulated GTP binding protein 1)
- Chmp7 (charged multivesicular body protein 7)
- Chmp1a (charged multivesicular body protein 1A)
